Organism: Gallus gallus
Source: Gene Ontology annotations
Aspect: biological process
Evidence codes: IEA electronic annotation

Genes annotated directly (1):
- SLC25A21 (solute carrier family 25 member 21): involved in, IEA

GO term: mitochondrial alpha-ketoglutarate transmembrane transport
The process in which alpha-ketoglutarate is transported across a mitochondrial membrane, into or out of the mitochondrion.
Identifier: GO:1990550
Synonyms: mitochondrial 2-oxoglutarate transmembrane transport
Parent terms: is a alpha-ketoglutarate transport; is a carboxylic acid transmembrane transport
